GO term: alpha-1,3-mannosylglycoprotein 2-beta-N-acetylglucosaminyltransferase activity
Species: Xenopus laevis
Database: Gene Ontology annotations
Description: Catalysis of the reaction: 3-(alpha-D-mannosyl)-beta-D-mannosyl-R + UDP-N-acetyl-alpha-D-glucosamine = 3-(2-[N-acetyl-beta-D-glucosaminyl]-alpha-D-mannosyl)-beta-D-mannosyl-R + H+ + UDP.
Identifier: GO:0003827
Synonyms: alpha-1,3-mannosylglycoprotein beta-1,2-N-acetylglucosaminyltransferase activity
Parent terms: is a acetylglucosaminyltransferase activity; is a catalytic activity, acting on a glycoprotein
Aspect: molecular function
Evidence codes: IEA electronic annotation

Genes annotated directly (2):
- mgat1.L (mannosyl (alpha-1,3-)-glycoprotein beta-1,2-N-acetylglucosaminyltransferase L homeolog): enables, IEA
- mgat1.S (mannosyl (alpha-1,3-)-glycoprotein beta-1,2-N-acetylglucosaminyltransferase S homeolog): enables, IEA
